# glutamate formimidoyltransferase activity

Organism: Macaca mulatta
Source: Gene Ontology annotations
Aspect: molecular function
Evidence codes: IBA biological aspect of ancestor; IEA electronic annotation

Catalysis of the reaction: 5-formimidoyltetrahydrofolate + L-glutamate = tetrahydrofolate + N-formimidoyl-L-glutamate.

Genes annotated directly (1):
- FTCD (formimidoyltransferase cyclodeaminase): enables, IEA; IBA

Identifier: GO:0030409
Synonyms: glutamate formiminotransferase activity
Parent terms: is a hydroxymethyl-, formyl- and related transferase activity
